Organism: Mus musculus
Source: CellMarker 2.0
Tissue: Diaphragm
Condition: normal

Marker genes (1):
- Pecaml: experiment (PMID 32929989)

Cell type: Endothelial cell, Diaphragm
Cell Ontology: CL:0000115
Papers: Single-Cell RNA Sequencing Unveils Unique Transcriptomic Signatures of Organ-Specific Endothelial Cells. Circulation 2020 (PMID 32929989)
